microRNA set: hsa04510 Focal adhesion
Species: Homo sapiens
Database: miEAA, miRWalk Pathways mature

microRNAs (252):
hsa-miR-335-5p, hsa-miR-1307-3p, hsa-miR-125b-5p, hsa-miR-192-5p, hsa-miR-181a-5p, hsa-miR-375-3p, hsa-miR-200b-3p, hsa-miR-99a-5p, hsa-miR-135b-5p, hsa-miR-96-5p, hsa-miR-146b-5p, hsa-miR-141-3p, hsa-miR-28-5p, hsa-miR-133b, hsa-miR-301a-3p, hsa-miR-224-5p, hsa-miR-324-3p, hsa-let-7g-5p, hsa-miR-328-3p, hsa-miR-186-5p, hsa-miR-19b-1-5p, hsa-miR-25-3p, hsa-miR-494-3p, hsa-miR-30c-2-3p, hsa-miR-424-5p,
hsa-miR-661, hsa-miR-451a, hsa-miR-197-3p, hsa-miR-562, hsa-miR-425-5p, hsa-miR-9-3p, hsa-miR-15a-5p, hsa-miR-3928-3p, hsa-let-7a-5p, hsa-miR-149-3p, hsa-miR-124-3p, hsa-miR-147a, hsa-let-7b-5p, hsa-miR-630, hsa-miR-143-3p, hsa-miR-29c-3p, hsa-miR-138-5p, hsa-miR-146b-3p, hsa-miR-140-3p, hsa-miR-610, hsa-miR-21-5p, hsa-miR-766-3p, hsa-miR-302c-3p, hsa-miR-193b-5p, hsa-miR-17-5p,
hsa-miR-30b-5p, hsa-mir-106b, hsa-miR-99b-5p, hsa-miR-1-3p, hsa-miR-217-5p, hsa-miR-93-5p, hsa-miR-374b-5p, hsa-miR-193a-3p, hsa-miR-26a-5p, hsa-miR-149-5p, hsa-miR-376a-3p, hsa-miR-193b-3p, hsa-miR-181b-5p, hsa-miR-34b-3p, hsa-miR-338-3p, hsa-miR-30a-5p, hsa-miR-183-5p, hsa-miR-519c-3p, hsa-miR-302d-3p, hsa-miR-34a-5p, hsa-miR-9-5p, hsa-miR-140-5p, hsa-miR-383-5p, hsa-miR-215-5p, hsa-miR-326,
hsa-miR-324-5p, hsa-miR-152-3p, hsa-miR-449b-5p, hsa-miR-191-5p, hsa-miR-302b-3p, hsa-miR-33a-5p, hsa-miR-15b-5p, hsa-miR-218-5p, hsa-miR-1229-3p, hsa-miR-559, hsa-miR-30c-5p, hsa-miR-584-5p, hsa-let-7b, hsa-miR-129-1-3p, hsa-miR-877-3p, hsa-miR-221-3p, hsa-miR-133a-3p, hsa-miR-429, hsa-miR-195-5p, hsa-miR-139-5p, hsa-let-7c-5p, hsa-miR-101-3p, hsa-miR-18a-3p, hsa-miR-145-5p, hsa-miR-22-3p,
hsa-let-7e-5p, hsa-miR-125a-5p, hsa-miR-708-5p, hsa-miR-181c-5p, hsa-miR-520g-3p, hsa-miR-182-5p, hsa-miR-542-3p, hsa-miR-106b-3p, hsa-miR-423-5p, hsa-miR-100-5p, hsa-miR-518b, hsa-miR-377-3p, hsa-miR-1295a, hsa-miR-93-3p, hsa-miR-31-5p, hsa-miR-136-5p, hsa-miR-16-1-3p, hsa-miR-608, hsa-miR-107, hsa-miR-339-5p, hsa-miR-29b-3p, hsa-miR-30a-3p, hsa-miR-484, hsa-miR-296-3p, hsa-miR-330-3p,
hsa-miR-935, hsa-let-7f-5p, hsa-miR-144-3p, hsa-miR-98-5p, hsa-miR-29a-3p, hsa-miR-10b-5p, hsa-miR-433-3p, hsa-miR-520b-3p, hsa-miR-27b-3p, hsa-miR-1296-5p, hsa-mir-106a, hsa-miR-92a-3p, hsa-miR-34c-5p, hsa-miR-134-5p, hsa-miR-519d-3p, hsa-miR-644a, hsa-miR-19a-3p, hsa-miR-342-3p, hsa-miR-503-5p, hsa-miR-340-5p, hsa-miR-652-3p, hsa-miR-216a-5p, hsa-miR-296-5p, hsa-miR-26b-5p, hsa-miR-346,
hsa-miR-199b-5p, hsa-miR-148a-3p, hsa-miR-376c-3p, hsa-miR-142-3p, hsa-miR-16-5p, hsa-miR-301b-3p, hsa-miR-200a-3p, hsa-miR-1227-3p, hsa-miR-532-3p, hsa-miR-204-5p, hsa-miR-320a-3p, hsa-miR-542-5p, hsa-miR-372-3p, hsa-miR-103a-3p, hsa-miR-519a-3p, hsa-miR-10a-5p, hsa-miR-214-3p, hsa-miR-423-3p, hsa-miR-19b-3p, hsa-miR-1301-3p, hsa-miR-106b-5p, hsa-miR-760, hsa-miR-940, hsa-miR-99b-3p, hsa-miR-330-5p,
hsa-miR-20a-5p, hsa-miR-146a-5p, hsa-miR-337-3p, hsa-let-7d-5p, hsa-miR-455-3p, hsa-miR-199a-5p, hsa-miR-505-3p, hsa-miR-421, hsa-miR-3176, hsa-miR-769-5p, hsa-miR-497-5p, hsa-miR-299-5p, hsa-miR-378a-3p, hsa-miR-331-3p, hsa-miR-128-3p, hsa-miR-137-3p, hsa-miR-520h, hsa-miR-17-3p, hsa-miR-196b-5p, hsa-miR-196a-5p, hsa-miR-181d-5p, hsa-miR-153-3p, hsa-miR-378a-5p, hsa-mir-31, hsa-miR-24-3p,
hsa-miR-373-3p, hsa-miR-1303, hsa-miR-184, hsa-miR-200c-3p, hsa-miR-625-5p, hsa-miR-205-5p, hsa-miR-32-5p, hsa-miR-320c, hsa-miR-199a-3p, hsa-miR-483-5p, hsa-miR-34b-5p, hsa-miR-148b-3p, hsa-miR-449a, hsa-miR-34a-3p, hsa-miR-130a-3p, hsa-miR-155-5p, hsa-miR-20b-5p, hsa-miR-23b-3p, hsa-miR-23a-3p, hsa-miR-3615, hsa-miR-130b-5p, hsa-miR-18a-5p, hsa-miR-92b-3p, hsa-miR-126-3p, hsa-miR-106a-5p,
hsa-miR-500a-3p, hsa-miR-744-5p, hsa-miR-7-5p, hsa-miR-223-3p, hsa-miR-320b, hsa-miR-454-3p, hsa-miR-361-5p, hsa-miR-185-5p, hsa-miR-877-5p, hsa-miR-769-3p, hsa-miR-365a-3p, hsa-miR-1226-3p, hsa-miR-1180-3p, hsa-miR-24-2-5p, hsa-miR-132-3p, hsa-miR-302a-3p, hsa-miR-206, hsa-miR-615-3p, hsa-miR-504-5p, hsa-miR-222-3p, hsa-miR-122-5p, hsa-miR-548d-3p, hsa-miR-31-3p, hsa-miR-27a-3p, hsa-miR-150-5p,
hsa-miR-1260b, hsa-miR-194-5p
